Transcription factor: ARID1B (AT-rich interaction domain 1B) (part 2 of 2)
Species: Homo sapiens
Database: TFLink, small- and large-scale evidence

Targets, continued:
LBHD1, TOX4, HDGF, YY1, CLHC1, SLC25A40, CTF1, RPS27, CDC14B, PGLS, BIRC6, INO80B-WBP1, ALG14, DOLPP1, HELQ, RAP1GAP, UBAC2, TCFL5, PCMTD1, UQCC4, POLR2L, DNAH7, NCKAP5L, CCSER2, ALB,
SCRN1, ZNF428, RAD17, HPN, FKBP9, LRBA, PGAP1, CLGN, SIK2, HTR5A, RSBN1, MAP3K9, CD2AP, PDIK1L, RBKS, CEBPZOS, CALM2, TBCE, PARD6A, SRSF6, NFXL1, PSIP1, PPP1R13B, RPL6, BRSK1,
AGL, TNFSF12, BHLHA15, KPNB1, PACSIN1, SIPA1L1, AACS, TMEM91, SHTN1, TMEM59, HSPB2, ACBD3, JAKMIP3, WDR18, NUCB1, SYTL5, ANKRD36B, MRM1, RHOD, GABARAP, EML6, LMF1, IMPA2, TBC1D17, CDIPT,
PDIA4, C2CD2L, ERN1, LTBP4, LZTS3, ZDHHC14, RFC1, FOXO4, AAAS, FEV, CENPH, ZNF8, PCBP2, TBCD, RASIP1, BLTP2, GANC, CXCL16, FAM234B, COG7, MYLIP, NOS1AP, HEXB, PIM1, ITIH2,
VEPH1, HNRNPUL2, SLC16A1, ACAD9, NFATC2, BAD, ANAPC4, PNPLA1, MCEE, THSD8, MAN1A1, UBE2K, HSP90AA1, PRUNE1, CCNE1, TRAPPC9, DENND2B, WBP4, ASF1A, HIF1AN, ACSM5, NLN, FAM13A, SF3A3, ATP13A1,
ABHD14A, DESI1, CD207, SNAI1, PLEKHA3, YOD1, HSDL1, JUND, PPFIA1, ZNF230, PAK1IP1, THRB, SNX33, USP9X, CLPB, NR6A1, LRRC23, VAMP3, RELA, G2E3, PRMT3, RFESD, TCF23, VEZF1, ZCCHC24,
ZNF334, BBS4, CMTM8, TMEM253, ING5, CLCN2, ADD3, NBL1, C2CD2, TTI2, RDH14, DSN1, DPP9, TTLL4, SLC25A35, FBXO45, ABHD12, BRCA1, AKAP19, GNPDA1, HOMER2, NOSIP, TMEM94, CCDC106, RIMS3,
WDR82, DYNC2LI1, POU3F2, DNAAF1, CLASP1, RAB27A, PALM2AKAP2, AP1G2, BRCC3, SKA1, RPL13A, ZNF598, CCL20, DHRS1, CENPQ, DENND1A, TAF9B, KYNU, PIK3R1, ZC3H7A, IPO13, ENAM, HTT, ENO1, UBOX5,
PLOD1, CDK5R1, IGLV6-57, CCDC74A, CENPU, CYRIB, RLIG1, GRB2, PLOD3, SLC26A11, TUT7, QTGAL, GAS2, SLC3A2, SPTBN4, ATPAF1, SPTSSA, TIGAR, PCOLCE, KLHL18, SLC67A1, TMCC3, ILF3, EPB41L5, VPS37D,
KCNH2, MED31, LRATD1, SYVN1, UTP15, HLTF, ERGIC3, RMND1, FGFR4, GBE1, SLC38A12, GATC, DVL2, CHMP7, PLCB3, CPNE3, RPS25, STK17B, GNB3, DSG2, SHLD3, TMCO6, C3orf86P, BOLA3, ING1,
FCSK, PTGFRN, NUP153, DOK4, PRORP, AP3S2, SRRD, PTPN3, CDK17, MYH9, RBM6, KICS2, PCBP4, RC3H2, DMBX1, ODR4, FBXO34, EP400P1, C2orf69, ZNF408, TMEM267, AFDN, EBPL, MRPS35, BICD1,
PPM1H, RPP14, CBL, RC3H1, OGT, TTC13, SCAP, LMNB2, HLA-DMA, APOL4, ZFP14, LMBRD2, SDCBP, DBI, CEP68, SPTBN1, ISL2, ADD2, MPI, USP35, EGLN3, PNMT, PLVAP, ADORA2A, HBS1L,
PLEKHG2, ZC3H12D, SNX15, ECI2, YBX1, DIABLO, SLC39A4, LRRC8A, MBOAT7, NEDD1, PDLIM1, ATP5MC1, FASTK, WIPF2, SCAMP2, KIAA0930, PMCH, MLNR, UNKL, ZNF521, CCDC196, GPR19, FAM174C, SLC30A6, FRMD8,
HERPUD1, CAPZB, MGMT, MKRN2, ATRIP, ATP1A1, RPUSD4, RPS6KB1, WBP2, ZC2HC1A, RBCK1, NOX1, FAXDC2, MRPL42, SHBG, SYNJ2, NHSL3, HAGHL, ZKSCAN2, ERAP1, OR4K17, FGD6, ZNF524, CCDC3, AJUBA,
MICOS10-NBL1, TMEM233, CEMP1, HMGA1, SLC12A6, TREX1, EIF3L, RIPOR3, APOA2, MESD, TTC6, DNAJB12, IGF2R, SLC37A3, CCDC82, THAP2, ZNF335, CPE, NUP37, CCIN, FNDC4, B9D1, TIMM17A, DSTYK, ERCC6L2,
POLE3, USP18, XRCC3, SUPT7L, VPS37A, PNCK, DTX4, ATAD3B, KPNA1, TJP3, SMYD2, PTBP3, STAT5B, HSPBAP1, ZNF782, NOLC1, BSDC1, RNF123, SAMD13, PALS2, BSN, DYNC1LI1, IGSF8, CENPS, TMEM63B,
R3HDM2, SPG7, CASP3, MAP3K8, ATG10, MXI1, NASP, PFDN4, RNASEH1, CPNE2, PHLDB3, FRAT1, MAP1LC3B, GMEB2, SREK1, MED11, KDM1A, MMUT, IL5, TMEM234, SPR, ST7, SOX6, PDPK1, RAB10,
LTV1, RPS6KA5, PDGFRB, COX6A1, AXIN2, MAP3K13, U2SURP, CIRBP, PPP1R15A, UBN2, GLI1, EMP2, TZMP1, DCAF10, FCHO2, AKNAD1, H6PD, MLANA, HSPBP1, HTRA2, KATNA1, STIM2, SLC38A6, SLC25A42, LTO1,
THRAP3, AP4S1, STRADA, RPAP3, CACUL1, GNAS, BCAS4, GATAD2B, RANGAP1, DDX19B, SLC26A8, NDST2, TMED10, PIGF, RHBDD1, CCNYL1, ABHD17A, DPP4, INAFM1, NIPA2, BLOC1S4, NAF1, PPFIBP1, THG1L, CAPZA2,
MIA3, RNF43, SMARCA2, MIS18A, TAF6L, CTNNAL1, PPHLN1, RIDA, SPG11, WDPCP, LRRC42, KIAA1586, PPP1R13L, SLC4A8, TRMT13, PLEKHA8, INTS11, DMGDH, MAT2A, RBM38, MOV10, ZNF652, GPR153, EPSTI1, UGT2A3,
PRDX6, RNF130, SYS1-DBNDD2, ANKRD40, IL17RA, EGLN2, FST, MRAP, MRPL44, STARD6, EFHB, COQ4, BACE1, EFL1, ANP32B, CLSTN3, ADPRM, ZNF487, TRIM27, XPNPEP3, ITGB1BP2, DBF4B, CDC42BPG, TCHP, GTSE1,
SH3TC1, NUF2, MRPL48, SSMEM1, CALHM5, POLDIP2, EHBP1L1, NUP62, DNAJC24, NFATC3, ILKAP, GM2A, TMEM232, CRIP1, TGOLN2, MUL1, KAT5, CFAP36, TIAL1, RUBCN, ARL2BP, NDUFS7, TMC4, BLOC1S5, YWHAQ,
USP20, SCFD1, SIRT2, CDKL3, H3-3A, AKR1C1, FSTL3, MBD6, SDHC, SIX5, LRRC4B, ABHD17C, PLD1, KNG1, RFC5, NUTF2, VMP1, MYH10, MBIP, PATL1, PLA2G2E, DUS1L, PRKN, MOGAT3, CMIP,
ZKSCAN5, ARPC1B, GALK1, C1orf174, CLEC2D, BCL3, CDCA2, FLT3, SH2D6, TBC1D23, UBQLN1, PTPN2, APOE, SPAG4, ABCC9, NSUN6, ARHGEF15, BICRA, PLEKHJ1, POU2AF3, RAB3IL1, AIG1, GMFB, DNAJA4, ZBED8,
PNKP, PRIM1, NOL11, STX12, DMAC2L, CCDC77, SBNO2, ART4, LARP4B, KNTC1, F2, TYW5, PHF14, ACIN1, GATAD2A, KIF9, PIDD1, ZNF320, SAP18, TMEM35B, MATR3, TSPO2, MMP15, SSBP1, DNM2,
ZC3H18, TFE3, FN3KRP, MPV17L2, EEF2K, HELZ, ASB7, SAMD10, ADAM17, DNAJB8, CANT1, CMTM3, NTAQ1, RPL7, ZFAT, CELSR1, SLCO2B1, ELMOD2, PTBP1, GFER, TAOK3, SAXO5, RNF115, TPM3, GDA,
GIN1, VGF, RALGAPA1, ZNF678, FAM117B, DEPDC7, KIAA1671, SLC35E3, PITHD1, KHDRBS3, FOXK2, LMBR1, UQCC6, INPP1, RAP2B, AQP1, NCR3LG1, DRAM1, TMEM135, SRSF7, RUSF1, STT3B, CYC1, ADD1, TEAD4,
APOC4, FLYWCH2, NLRP1, NHLRC3, TENT4B, EXOC5, KLHDC9, IQSEC3, JUNB, FOS, MOSPD3, BSG, EML2, UROS, ATP6V1E1, CALML4, ERBIN, UBE3B, B3GALT6, ENAH, SLC1A5, MRPL40, LUC7L3, SPTB, ITPR1,
GDPD5, ZNF500, CDC5L, H2AC4, EHMT1, ATP6V0D2, ZFP69, YLPM1, WDR81, SLC27A3, GADD45B, SAP130, RANBP2, GDF11, MEN1, LOXL3, PLXND1, STRN, CNPPD1, ASXL1, TMEM44, PRKCI, VAMP2, TFDP2, ZNF674,
ZNF615, SHC1, ITM2A, RFC3, DYNLT4, SNX13, LITAF, ARMC8, UQCR11, CEP250, RMDN2, RSPH3, GALNT2, ACBD7, ZC3H10, ANKRD24, CDON, RAB20, SDC4, ZNRF3, TP53INP1, SLC7A6, TBXAS1, TESK2, MCPH1,
TMEM95, TMEM160, WDCP, MAP4K3, KBTBD2, SERPIND1, MRPL21, TMEM52, DTYMK, SMAD7, ECPAS, AKT1S1, GRSF1, TPD52L2, NPAT, GSTO1, TANGO6, KIAA1191, LRP5, HSP90AB1, RFXANK, DPM1, KIN, TSPAN1, HNRNPUL2-BSCL2,
FERMT2, PPP2R5E, TBC1D7, SLC16A5, RNF125, ALDOA, NFS1, RHOC, DNAJB9, COMMD5, ZBED8L, RNF157, MAP4K1, SOX12, ZNF431, BRI3, ELOB, PKD1L2, RASA1, BORCS8, C2orf76, ZNF444, SKI, CACNA1C, NAA80,
ANKUB1, FMC1, ITGB1BP1, SLC25A4, ABHD11, POLR2E, PFN1, PDK3, PLEKHA7, RAB11A, ANXA6, MGA, MARCHF7, IL12RB1, HASPIN, CCDC59, PIH1D2, EIF5B, RWDD1, AKR1D1, SECISBP2L, COPB1, ADAM10, GOT2, PROSER1,
EEF1AKMT4-ECE2, DAPK2, SRXN1, ZNF17, UPP1, GPR108, ARID2, GART, E2F2, BPHL, WHR1, LRRC8E, KNOP1, RBM14, C5orf24, HNF1A, NFAT5, C9orf85, TMUB2, MARCHF3, LNPK, ATP5F1A, UGGT1, SCGB1C1, CCDC50,
TNFRSF19, PEX13, ABCB10, PRC1, ACO2, ZNF410, UBE2I, CIAO2A, SART1, ANKRD23, GALC, TNK2, ZNF281, RNF214, PERP, ZC3H8, TLE6, NR0B2, FAM222B, SLC35D1, RAP1GDS1, UCHL5, EXOC3L1, PSMD14, FBXL14,
FAM76B, ARMC7, ADCY7, PEDS1, COLGALT2, PABIR1, METTL15, TRIR, SPINK4, FKBP14, CDIP1, DNMT3A, XTBD1, TADA1, LIN52, RALB, MRPS18C, LIMS1, VWA5B2, NSD2, MYCL, KBTBD8, AFMID, LIAT1, PPP1R3F,
AKAP8, SYNRG, MLXIP, ITGA2B, GPT, TRIM8, BMP2K, EZH2, KIFC2, ZFTRAF1, HIVEP3, PAXX, SEMA6C, ELF2, FBXO42, MFSD8, HHEX, ATAD2, MAP7D1, DCAF1, CIC, ELP6, NCAPD3, SH3GL1, FARP1,
ETV2, STK36, BRD10, SPOPL, SLC35D2, NADSYN1, ENTPD4, CSNK1D, SLC4A11, CST3, ASB13, SPSB2, VPS51, PLXDC1, ITGAD, CNNM2, MEF2D, HOOK1, TADA2B, TECPR1, PCIF1, CENPX, PPM1D, MARS2, COX18,
SSTR3, FAM47E, TMBIM6, NQO1, GGT7, BIRC3, TMCC2, VPS13A, SFXN3, NMD3, STMP1, CAB39, FZD5, GOLGA3, REV3L, MEIS2, GMPS, RAB5A, FBXL3, EFNA1, RAD52, ELF1, MCM7, STAU2, CYP3A43,
TEP1, RNF31, TUBB3, POMT1, ASIC4, NAA38, ZNF766, TIPARP, ZFP69B, CDR2, EXOC3L2, VPS33A, PLD6, HSPE1, WASF1, IDE, RFX2, MIA2, GNG10, NFKBIB, ENPP3, PLIN3, SFXN5, NXPH3, PRKCSH,
PLEKHB2, GABPB1, AUH, NDUFC2, CRLS1, AKIRIN1, CSNK1G2, ZC3H6, NABP1, JOSD1, PYGM, NDUFAF1, ELP1, SIGLECL1, ARFGAP2, CAMSAP2, RPS26, WDR33, THNSL1, PPP2R5A, LAMB2, FAAP20, EXOSC5, SLBP, POMZP3,
APOBEC3D, LIN54, CNOT8, FCHSD2, ECH1, PRR12, C17orf58, NECAB3, KYAT3, CLDN12, TMEM242, LGALS1, HDHD3, PIGW, CEACAM19, GPI, LMNA, SLC16A3, KSR1, PEF1, WSB2, FLT3LG, IQUB, LRRIQ3, NDRG3,
RBX1, CLPX, MYO1H, COG8, CD164, C16orf95, KIZ, ZNF414, DMAP1, PTPN12, CAV1, TMEM209, ADAT2, PCNX3, CCAR2, EIF4A1, SDSL, ANK1, VTA1, KXD1, NDUFAF6, DDRGK1, TLCD4-RWDD3, IQCE, HOMER1,
PSMC6, TMT1B, BCL2L2, MSH6, ARHGAP25, RTEL1-TNFRSF6B, ATG5, BMI1, SEPTIN11, TRAK2, RAB11B, WDR89, COX7A2L, ANKHD1, PROCR, NVL, ARMC6, TIMM9, KRT77, KIAA0753, MDM4, TTR, RELCH, TIGD4, GLG1,
LAMB3, DHRS7, TRIP12, EFTUD2, PLCB2, H1-10, ATF7-NPFF, LFNG, CDCA4, PGS1, ASGR1, ARL14EP, B4GAT1, PEX11A, AMN1, AP3S1, LDHA, PIM3, ZNF497, TMC8, TRIM47, ARV1, IPMK, PLEKHO2, TTC31,
PTCD1, FBXO33, LMAN1L, RPL15, SEZ6L2, EEF1AKMT3, CCNY, VMO1, PSMC3IP, RPS6KB2, CENPP, NFIX, ZC4H2, LYRM1, ACTN1, DIDO1, PDIA5, KCNJ11, GCHFR, EARS2, SLC35G1, HES7, MEPCE, TPMT, ASB8,
ALDH2, BCLAF1, TTC3, RPL17, HBD, SLC25A29, CISH, SON, ZSCAN12, RBL1, NRBP1, HACL2, GPBP1L1, CDKN2AIP, VAPA, BCL7C, ZNF624, GYPB, UBAP2L, FBXL17, MTMR14, FKBP4, H2AC20, MEIOB, H3C1,
ATP5PD, SLC25A10, C21orf58, DOK6, LTF, CDKL1, RNF166, DCTD, SLC43A2, HMGCS1, PPARD, ABAT, CDH24, LAMTOR1, STX2, TRIM41, PTMA, CEP63, NSMCE4A, DGAT1, MBD5, GFOD2, RPL29, ZNF181, ZNF319,
BBS9, AMDHD1, SMAP2, CENPO, KMT5B, ITPRIPL2, NR2C2, KCND2, LCK, ASAH2B, PGBD4, MED8, MCF2L2, MGAT5, JRKL, USP38, FLVCR2, SPEN, AASDHPPT, RPP38, DYM, CD55, RMC1, SCRT2, GPBP1,
MACF1, NDUFA11, ARL5B, HAGH, NUCKS1, SLC25A45, GTF3A, SSR2, ZNF343, JOSD2, EIF4H, CHTF8, DHTKD1, GUK1, PPM1B, CABLES1, DYNLRB1, PHACTR4, BBOX1, ORMDL3, SLC10A1, HMBS, KIAA1958, ID1, FGL1,
ERV3-1, ARMH4, MRNIP, NUP43, VPS13D, LCAT, SAA4, STPG1, LPIN3, PMS2, STC2, SERP1, ZNF564, ZDHHC7, SMC5, RNF181, ACSM1, SLC40A1, CLN8, GEN1, RNGTT, LINS1, INSR, ATG3, ZMYND8,
HSD17B6, VCPIP1, INTS4, PADI4, TIA1, PVALEF, NCKAP1, PPA1, TMED2, SKIC8, C6orf62, KDELR2, ENTPD5, ZZZ3, LRRC63, DEF6, ECT2, G6PC3, SERPINC1, UCHL3, L3HYPDH, MRPL33, MITD1, SLC43A1, PC,
SLC22A11, PCSK7, CACYBP, ARVCF, FANCL, PDZD8, TMEM43, UTS2R, HECTD3, PUM1, ZNF7, RIC1, KBTBD4, COPS2, ILF2, SNX22, RPL28, CASTOR2, TMPRSS9, ADCK2, CCDC148, EDEM1, PLCXD1, SLC25A30, POLR3K,
THUMPD3, SFI1, TBX3, MDK, SYNGAP1, BAZ1B, SS18L1, STXBP3, ABHD17B, ZNF512B, PPP1R35, NME7, SLC67A2, EIF3K, MCL1, PITPNM1, ZNF503, ARRDC3, ZBED4, TSEN34, FAM20C, FUT5, GLYR1, POLL, C14orf93,
GOLGA2, ERO1B, PPP1R1B, FGF22, CCT5, POLR1D, ACYP1, GLRX, NBPF11, ANKHD1-EIF4EBP3, ANKRD26, TRAM2, USP24, MCM5, JUP, SLC38A1, AAMP, LONRF3, CLTC, KMT2D, MAGI3, BZW2, PMVK, PDS5A, MGAT4B,
KRTCAP3, SPPL3, C3orf38, LPCAT4, CNOT10, TULP4, SELENOP, FTH1, ADARB1, SCARB1, ZBTB1, ARHGAP32, XPO6, RAPH1, STX1A, TRAPPC3, TSPAN31, VRK3, OSBP2, DLST, MYO5B, KANK2, CNTD1, POGZ, KCNK1,
SMC2, TRIM66, MDGA1, SEMA4B, RNF114, PRM3, ERP29, SEC24A, PTOV1, TBC1D16, GTF2IRD1, EXO5, WDR27, SCD, LCP1, KEAP1, TCAF1, SPAST, FBXW5, GIPC1, NAPA, RAB6A, ZMYM2, CD320, SETD1A,
CNOT4, GLB1L2, MAIP1, KLHDC2, MRPL1, URGCP, ZNF813, SUOX, B3GNT3, ZNF277, H2AC25, UBE3A, CORO1A, TOB2, TSLP, SMIM10L1, STAR, BTG1, ABCG8, SHPRH, TXN, KRT8, PNMA1, BCAT1, CENPT,
MGME1, NEIL1, ATP6V1D, ZNF609, STRN3, NTMT1, ENKD1, WWP1, CEP57, EEPD1, KIF2A, ANO8, COX19, NOP56, MRPL11, CHM, BUD13, QKI, NDUFA2, TMEM164, SLC12A8, ADM, DCBLD2, GFPT1, MXD1,
ZNF510, NR1H2, TNFRSF14, ZNF891, PAPSS2, MAFA, ASB1, ARNT, BIRC2, XRN2, CAPS, CMC2, MAGI1, MARCKSL1, TMPRSS11F, SLC25A32, C7, HPS4, RFWD3, CCDC159, ACADSB, RPTOR, IRX4, TRAP1, SAMD8,
PARP6, PRR5L, SZT2, DONSON, CYP1A1, RDX, REXO2, YPEL4, GFRA3, SETD4, RHBDL2, MTBP, POLR3A, LPXN, FBXO15, RALGAPB, LRRC58, TLCD4, RBM18, WEE1, TBL1X, CYP4F12, ZBTB5, MYEOV, SNPH,
CRELD1, IPO11, LNX2, RHBG, ZMPSTE24, HNRNPLL, KRABD2, PPOX, KDM5A, RNF151, SP5, CP, PHLDB1, IFFO1, ZPR1, ABCC3, PTEN, HSD17B11, YIPF3, CCNP, ZNF608, SLC71A1, TBP, CARINH, SERPINE1,
RBPMS, TRAJ23, MPND, THUMPD1, PET117, EPDR1, SLC35A5, RPS6KA4, DNAJC3, CPLX1, CNST, MTHFD2, ENKUR, ABCA3, ZNF200, TGIF1, YIPF2, NDUFC2-KCTD14, ERMAP, MKNK2, PCNA, ANKRD13C-DT, ST3GAL4, GRAMD2B, SNORC,
EXOC7, DNM1, MAG, PAFAH2, GNB1, SND1, AKR1C3, ZFAND3, RCC1L, SLC39A6, S100Z, HIGD1A, SLC49A3, PSMD7, SFT2D1, CUL4A, NFKBIA, SYT7, NONO, WDR31, PREB, ARHGEF18, ABT1, PNISR, HAUS1,
GEMIN6, STK17A, CPNE7, SPRING, IFT54, PHLDA3, ZBTB22, IER3, COQ10B, SMAD3, OTUD1, FYB2, PHF5A, YTHDC1, YTHDF2, NSFL1C, IGSF23, CRYZ, GOLT1A, RPL23, MTAP, EMG1, ATG101, RBFA, MIPOL1,
AFG1L, STOML1, TEN1, SEPTIN8, VEGFA, CACNB3, SLC2A9, DLC1, NUP93, CZIB, PDE4C, PSPH, WDR93, TNRC6B, DYNC2I2, BCKDHA, BCR, TRAPPC13, GP6, GPSM2, LNPEP, KDM3A, SNTB1, RPLP2, MFSD1,
DDX5, ZDHHC16, IFT81, CCDC157, NSD3, UBA2, H2BC15, NAA40, STK35, CNOT1, SYT8, HNRNPU, SLC19A2, RPS24, THBS2, SLC6A12, IFNAR1, VAC14, PXT1, ZSCAN21, OSTF1, TMEM120B, AGO4, MYO1C, SLIRP-OT1,
TTI1, LGR5, TCF12, MET, CDK5RAP1, TSKU, MARCHF5, ZFPM1, BCL9L, SOCS5, TREML2, MSI2, SYMPK, ENTPD6, ASPHD1, MTSS1, SZRD1, KCTD5, PUSL1, CAND1, GALNT11, NNMT, BRI3BP, MAD2L2, CC2D1B,
SOCS4, LSMEM1, CHMP6, ZBTB26, DAGLB, GGCT, VPS35, ZBTB18, RNF19B, SEPTIN10, TSPAN16, ZNF581, MLH1, FAM221B, KIR3DL2, LRIG3, ST3GAL5, HGFAC, CIB1, PA2G4, MYD88, CTU1, PRSS36, ADGRF4, NRDC,
PJVK, CRKL, AXL, TBCK, SLX4, SELENOH, CSMD1, CCNA2, H2AC21, SEC24C, WNK4, GOLGA7, ARID3A, FAM43B, COPS7B, EIF2S1, PTHLH, GTF3C5, MIDN, DCAF12, CHEK1, EXOC3L4, OBSL1, CAT, RBM12,
GALK2, MPHOSPH10, KLF6, PLSCR2, C2orf68, MAP3K11, TDP2, TMEM60, SENP1, TRAF2, FOXP1, HAUS4, EPC2, ARSK, B3GALNT2, PSMC4, RGS12, TMED5, ARHGAP18, HSPA4, PYCR2, NAA15, COX15, CENPV, PKDCC,
CNDP2, ABHD5, DENND6A, PLA2G1B, SNX6, IKBIP, SLC30A1, CDV3, CHDH, PPP6R1, FAM117A, ZFAND5, NBEAL1, APBB2, EIF1AD, SEC14L4, EXOSC6, CAPN10, CDKN2C, GPHRA, SLC25A20, SYAP1, MRPS31, ECM1, TMEM14B,
SORT1, RAB40B, UBE2Q2P16, DLX6, ZNF641, ZC3H15, YBX2, EPB41L2, IL32, PSMB1, RNF167, TMEM259, FNBP1, DAAM1, CES5A, PAN3, CUX1, SSBP4, ZFP1, SELENOW, H4C1, PRSS2, HIP1, MAJIN, SMG6,
LASP1, CAMK2N1, TUBG2, ARHGDIA, MAP3K7CL, RECQL4, SORBS1, PHPT1, ENOX2, SLC25A33, CS, B4GALT5, KIF3B, HIVEP1, OSMR, PPIL4, ARHGAP1, LHFPL2, TGFB2, TRIM33, YIF1B, ACSL6, SIRT1, STK40, ITIH4,
LRRC20, GRAMD1C, PLAUR, E2F6, GPC6, UBAP1, RPS2, PAFAH1B2, CCNC, EWSR1, SEC24B, RAD9A, TOP1MT, COA1, SFXN2, ACTMAP, LCMT1, OGFOD2, RBM4B, CCND1, FEM1B, ENO2, SELENOF, UTP18, TIMM21,
MYCBP, TRNP1, GPR137, CIMIP5, LAMTOR5, ATP5MC3, GPC3, DEDD, TMEM144, ZSWIM8, LAMC1, DUSP6, USO1, IGF1R, SEC22B, TXNL4A, FAM171B, SLC10A4, GRK5, GPATCH8, SUPT16H, ZNF219, RABGAP1L, LRP3, NELFCD,
NR2C1, MTFMT, SIVA1, EEF1E1, FAM76A, RRP9, MYLK, MAPK8IP1, TXNDC11, SRCAP, TRIM71, AREL1, SPATA12, TMEM222, C18orf54, THOC6, FKBP10, CUL2, ADPRH, NIFK, PIGN, SEMA6A, ZNF117, CFB, MVK,
KIAA2013, NELFB, RICTOR, PPFIBP2, ZNF827, EPM2AIP1, SNX19, ZNF93, LRRC75B, RNF111, MACIR, PI4K2B, HOOK3, ELAVL3, HNRNPDL, SGMS1, PSMB6, RAI14, ZNF18, PICALM, ZNF511-PRAP1, CNOT9, TGFB1, TEDC1, NADK2,
CMBL, TRIB3, TMEM62, FOSB, CNTRL, SPATA1, ZNF77, FDXR, H2BC4, PHYHIPL, BRPF3, NR5A1, ZNF385B, ITSN1, EPS8, ATXN7L3, ZNG1E, UBASH3A, CTHRC1, SS18, STARD10, CHST13, PACSIN2, ST3GAL2, PIK3CB,
PTDSS1, RACK1, FAF1, MAP3K1, ANGPTL4, RBM28, PLAG1, TBK1, C16orf46, GADD45A, ZNF562, IKZF5, PCBD2, NUDT8, CFAP68, RPS20, AMMECR1, NECAB2, SIN3A, PSMB3, PRKRA, PEX3, CHD4, ABHD8, DCTPP1,
PLK5, SUV39H2, WDR48, EZR, FOXO1, PARP1, KDM2A, ZNF395, IL1RAP, CACNA2D4, PER1, POLR2J3, SLU7, SLC39A7, INPP5F, LACTB, YEATS4, COL27A1, UNC93A, CEBPA, CARD10, ANKRD13A, RABL6, ZNF771, NAT9,
ANAPC1, UBXN7, ANLN, CELSR3, MRPL43, SH3BGR, MTARC1, PRR5, EGFL7, SFRP4, KLF3, ZNF846, C4orf46, FKRP, RAB32, COPE, SMTN, SCAMP4, TMEM140, FNDC3A, MAB21L3, ELOVL2, SPMAP2L, SCML2, MKLN1,
ANG, H2AC14, CILP, LIFR, RSPH4A, ANKRD36, CCDC167, MCMBP, MCF2L, PURB, FRAT2, MAP3K6, TBC1D1, SAR1A, CREB1, KPNA7, ZNRF1, SLFN12, ZNF34, P4HTM, EEF2, MBD4, RPL4, BMF, CPEB2,
TFPT, UQCRQ, ADGRA3, TRMT11, ABHD14B, TERF1, METTL17, DUSP15, CCDC91, ADISSP, HACD2, CPNE1, FHIP1A, PHF21A, TNPO2, IQGAP2, MASTL, AOX1, HSDL2, PAPOLG, TGS1, COA7, CHCHD7, EIF2D, CDK6,
TNFRSF10B, KCTD3, VDAC2, DCUN1D4, TNKS2, THAP8, RPL38, ACVR1, PLOD2, BECN1, SRP9, ICMT, PIK3C2A, UBXN2A, CCT6B, FAM186A, SIAH2, VPS54, TPX2, C1orf50, CSNK1E, FBXL13, STAM, BCAR1, NEMP1,
CACTIN, H2BC26, FUS, STX5, TEPSIN, ETFDH, SYCE3, B3GALT4, PACSIN3, HEATR5B, ELK4, CNOT6L, CRACR2B, PKN1, CD3D, TVP23A, CPPED1, KIF13A, L3MBTL1, AFG2B, TMPRSS4, MAST3, ARRB2, TAF9, SNRK,
ARL4D, CKS2, KIF21A, SRSF2, NQO2, DYNC1LI2, CBFA2T3, AKAP1, PTPRS, MYL6, CPLX2, XRCC6, EEF1E1-BLOC1S5, HECTD4, MTMR9, ESRRA, PRPF40B, MAP2K5, ZNF354A, SMARCD3, DDX56, NR4A3, POLR3C, PLA2G12A, CCL24,
CA13, SEC14L2, TARS1, PHLPP1, YJU2, AP1M1, SLC25A13, PTPRA, NOL7, CDKN2D, ZSCAN9, SANBR, RWDD2A, GAA, CHRNB1, DAB1, MIB1, SYPL1, PRKD2, TPGS1, ACVR2A, POLR3E, RTN4IP1, ROMO1, HDAC5,
TMEM123, TBCCD1, C3orf80, GOPC, ZNF596, WARS1, HESX1, MCUR1, CUL7, DCUN1D3, SMAD5, GFPT2, NHLRC2, LZTR1, ZNF696, ZC3H12A, CTSH, ANKRD36C, D2HGDH, CYREN, IL15RA, TRPV4, ARL8B, MAPK8IP3, UNC13D,
ENOSF1, NDUFB5, GOT1, B3GNT5, MTA2, TBCC, SPRED2, RNF168, ZWILCH, ZFP36, TMEM107, CREB3L2, B3GNT2, NR2F2, GLUD1, CISD1, CHD1, FAM187A, SOCS1, SLC9A5, ERCC4, DAPP1, ALAS1, ERH, ETNK2,
B4GALT7, COL4A2, ABHD18, MSLNL, KATNB1, KLHL27, PPP1R3C, MYO15B, HNMT, TRIM52, MRPL51, LPIN2, CALCOCO2, ARHGEF16, NIPBL, NEDD4L, SNX17, SEPTIN7, PPP2R2A, LRP6, PPP5D1P, LAMTOR2, SRSF1, GRB7, USP34,
LONP2, ASCC2, SERF2, TMEM138, CASK, ARL2, DCTN5, PATZ1, FAM162A, EXPH5, COMT, TRIAP1, UBC, EXOSC1, RXRB, PPIL3, IL9R, DENND6B, SLC23A1, RAB11FIP3, PRKD1, STYX, CNKSR3, PHAF1, CFAP69,
LRR1, CHRNA5, FXN, YTHDF3, VPS25, ANKRD13D, CCT6A, TOMM40L, BOD1, DCP1A, YAP1, RNPS1, CCND3, EXD1, PSMB7, BST2, OCEL1, SP4, SPDYC, DPH7, DECR1, LANCL2, ABCG2, RALY, CLDN7,
PPIA, HKDC1, IQCN, ALDH1A2, SALL1, CHTF18, RERE, INPP4A, IGH, TMPRSS12, CHCHD2, BTBD1, RMI1, CYP20A1, TBX4, DNAJC18, TBC1D19, TMEM127, HDAC6, ROCK2, SUPT20H, NFYC, H2AZ2, AGBL3, KAT14,
ABRAXAS2, GTF2I, PRPSAP1, CEP83, MYO9B, MEGF11, ZNF613, WWC2, ACP5, PRG2, SLC33A2, CDHR3, BAG5, ATG12, PHIP, CFAP97D1, FBXO28, NBPF15, TOMM5, NCAPG2, MGST3, ATP2C1, STAT6, NPRL3, RBM39,
PGBD2, C9orf40, LGR6, EAPP, NT5C3B, BDH1, CHAF1A, BEST1, GYPE, PTMS, PLXNB2, AMOTL2, ZNF514, LGALS3, TMEM185B, C2, GNA12, NOP58, NUDT22, ISG15, BMX, TMBIM1, VPS4B, FOXA2, GID8,
FBRS, LPGAT1, RAB30, CDC37L1, MAP4K4, APOLD1, TRIB1, RPP21, THAP4, NAPRT, TP53I3, S100A2, ACSM4, TPR, ZNF260, MSMO1, ABHD13, PALM3, GPN3, TACO1, GTF3C2, TPH2, SPHK1, TINAGL1, ARHGAP45,
GABARAPL2, STARD7, TBPL1, PAIP2, AMOTL1, ESPL1, ATXN2L, ATP5PO, RASAL1, PUS10, SGPL1, CPSF4L, FNTA, HS6ST1, HAPSTR1, CES2, SUCLG2, RND2, GNA13, ALKBH3, PTRH2, ZNF367, CYP4F3, L2HGDH, NAPEPLD,
SACK1G, NAV1, FOXA1, SRD5A1, PPP1R9A, NCOA7, ZNF687, QARS1, SYNGR2, NELFA, NHERF2, DGCR8, CIMIP6, SETDB1, NT5C, PRKAB2, UXS1, ISY1, GCKR, TENT5A, ARL14EPL, NDUFS5, BCAR3, GNAT2, INO80D,
ZNF852, NEDD8, SOCS3, FARP2, ZNF821, DCAF17, SRP19, DCAF13, SLC29A2, SLC50A1, ARPC1A, UBQLN4, MIX23, CXXC1, MROH8, CEP57L1, CDC26, FOXO3, BRPF1, DIXDC1, FLII, THAP9, RASSF4, PDLIM2, TAL1,
DENND2C, STK3, ADHFE1, FBXO44, SNAPIN, TFB2M, SP140L, SCAPER, METTL21A, QPCTL, PAOX, DHRS13, CTNS, SHD, CRYAB, TMEM14A, NOCT, RUNX1T1, ADH4, TMPO, POU6F2, REXO5, TAF10, DDX10, TLE3,
GGPS1, ERLEC1, USP39, SPINDOC, TBC1D4, FADS1, VMAC, RSRC2, GRTP1, NEDD4, ZNF628, SLC25A6, TBC1D9, GRM7, BTF3, RALGPS2, RBBP5, SP100, FAM89A, ELOVL1, TASOR2, SLC7A8, RAPGEF3, RAB33B, INKA2,
ADH5, RPP40, DNHD1, IK, IL18RAP, NPTN, PGRMC2, BMP4, TRAPPC2, NSMF, HMGA2, CHKB, EED, ADGRG6, NAA20, MRPL58, TP53INP2, MAFK, ST6GAL1, UCKL1, MNT, PSME2, SFPQ, ZCRB1, DNASE1,
IL40, BAIAP2L2, TUBA1C, MYL4, ZFP91, RAB8A, PKIG, ALG1, TK1, HEATR5A, C6orf120, FXYD2, TP73, MAPKAP1, COA4, SLC66A2, CARS2, FDPS, GCSAML, CDS2, BAP18, ZNF839, ENC1, VILL, LMO7,
SLC25A1, SP7, RAB37, EME2, HIPK1, SMARCD2, DNAAF5, RAMP2, NUDC, ITGAV, ADSS1, RBP5, SLC25A18, DEAF1, CD22, KLLN, GON7, LTAP1, THEM6, SENP3, ANKRD17, GYPA, CDC73, HSPA8, MATCAP2,
HYCC2, AHNAK, NLRP7, PPP1R15B, LIPA, IL17RC, GPHN, ADRM1, CCDC78, SULT1A2, SBF1, CENPBD1P, MSRB1, GNAI2, VPS9D1, FOXRED2, TIPE1, SNX5, TTYH1, ZNF862, TUBG1, BANF1, SNAP29, ASCC1, PIGL,
SEPHS2, SLC2A14, NRG4, IRX3, TDRD7, MMS22L, NAA50, ALDH16A1, CX3CL1, RAB42, EIF6, POLR2C, SLC12A4, AGFG2, NUS1, EDEM3, APOBEC3B, ITPKA, FAM193A, SQSTM1, MEGF9, CLASP2, ALG8, FKBPL, SLC25A25,
CTTNBP2, PAK1, UBR3, MAMDC4, EZH1, TNFSF13, UPP2, RAB3GAP2, NDC1, CFAP43, UVSSA, PABPN1, SYT12, MAT1A, CHPT1, CBR1, TMEM167A, FGFR1, HDIP1, SMURF2, AMT, POGLUT1, CPXM1, SOX9, PDCD5,
KMT2A, IRF2BP2, ACOT7, FUCA2, HMBOX1, TVP23B, TF, EVI5, ALAD, SCCPDH, APOB, NAA30, DNM1L, ERCC1, KIDINS220, TRIM65, JARID2, EVA1A, CALU, RAPGEF5, IGF2, FER, SLC2A1, APEX1, COTL1,
RAB35, PIGX, DPF2, SAYSD1, BUD31, DOC2A, GPX4, BCAS3, LRRC40, MTURN, NEK5, ERBB3, TMEM114, TMEM33, PTPDC1, INTS10, ANXA11, IFT38, GLRX3, ZXDC, PEX1, GCLM, SLC2A4RG, TBC1D8, CCN2,
ST6GALNAC4, ABHD3, CRK, PPP1R3G, SPATA2, FN1, MLX, COX14, POLM, JTB, TRMT2A, WASL, APTX, PPBP, SPPL2A, CRIPAK, MTTP, HMGCL, UAP1, TMEM64, ARID4B, SLC9A1, CELF1, HJURP, TSPAN5,
MAN2A2, F12, HP, CLCN6, ANKRD11, NDUFS1, CARD14, AP3M1, SLC17A2, ARF5, TRMT10B, ZNF148, PCNT, UQCR10, SETD2, SFN, SLC9B1, CKLF-CMTM1, PPP1R37, LACTB2, YWHAB, INO80, AAR2, STAM2, UTP3,
ERRFI1, HNRNPA0, IFI16, BCAP31, EIF5, RTN2, ALDH3A2, RPL37A, RHOQ, TM4SF4, EMC3, RCBTB2, TATDN3, TIMP3, SNRPD2, ANKRA2, PES1, RANBP9, PIWIL2, DGUOK, INPP5B, PCLAF, TAF3, NLRP2, HS2ST1,
CSK, CTDSP1, ORMDL1, MYNN, AMPD3, TRIM32, ZNF10, PFKM, AVP, NCBP1, ATF2, ANO2, FAM227B, SLC25A46, SLC14A1, ZNF670, NMT2, AGT, ARHGAP11B, CRYZL1, ATG4D, POLG2, LGALSL, PNN, RNPEP,
PARPBP, GCNT2, TRIM25, ZMYM4
